GO term: regulation of G0 to G1 transition
Species: Saccharomyces cerevisiae S288C
Database: Gene Ontology annotations
Description: A cell cycle process that modulates the rate or extent of the transition from the G0 quiescent state to the G1 phase.
Identifier: GO:0070316
Parent terms: is a regulation of cell cycle process
Regulates: regulates G0 to G1 transition
Aspect: biological process
Evidence codes: IMP mutant phenotype

Genes annotated directly (1):
- ECM27 (Ecm27p): involved in, IMP PMID:27242146
